Organism: Homo sapiens
Source: ChEA3 tissue library, skin
Content: genes co-expressed with the factor in samples of this tissue

Co-expressed genes (300):
CTDNEP1, ZNF358, AKT1S1, BAX, B4GALT2, ELK1, ZBTB45, TMUB1, WIZ, PSKH1, GPR137, HSF1, ZNF865, TFE3, TRAPPC1, MAF1, GSK3A, RPL28, ARHGDIA, PPDPF, GFER, SLC2A4RG, PRR7, RAB1B, SORBS3,
RBM42, ZNF777, STX5, MAP2K2, PPP1R14B, FKBP8, MRPL12, UBTD1, ZNF653, IRAK1, URM1, SCAF1, TMED9, SUMO3, SRM, RAB5C, DDA1, CCDC106, UBALD1, MANBAL, SGTA, EPN1, RPS16, GRINA, NSMF,
SCYL1, CCDC124, TLE5, SZRD1, FAM174C, TUSC2, ATF5, GNB2, INO80E, TMEM184B, PEX14, RELA, TSPAN17, PRKACA, NFKBIL1, UBE2M, STUB1, CAPNS1, TCEA2, MZT2B, HOMER3, COPE, PRELID1, TRIR, GET3,
SHARPIN, RNF126, CDK16, PLPPR2, MAPK7, KCTD17, ENTREP3, CSNK1G2, RNF167, TRAF7, VPS37C, ZNF787, RAB35, LRRC73, ZNF205, BAD, SDHAF1, FNDC4, KLF16, CCNQ, PIK3R2, SLC25A39, FASTK, CHMP1A, RPUSD1,
SSBP4, YKT6, MLST8, CDIPT, RFNG, TSR3, RRAS, CALM3, ST6GALNAC6, SHISA5, ZDHHC1, MGAT4B, ZC3H3, HRAS, ZDHHC16, TAX1BP3, SLC35A4, SLC25A6, CPTP, AP2S1, SHKBP1, SF3A2, DOHH, SNAPC2, BTBD2,
CIZ1, LMF2, ATP6V0C, SDF4, MED16, YDJC, UBXN6, MLF2, TNIP2, RAB11B, CLPTM1, EVI5L, NUCB1, TBC1D25, MLLT1, E2F4, DAP, STK16, CDC42EP1, MYDGF, ABHD8, TSC22D4, RIC8A, SIGMAR1, CCDC61,
TADA3, UBE2J2, SIRT6, KLC2, MARK4, GPAA1, AUP1, ARAF, USF2, RPS2P5, PANX2, AP2A1, TMEM256-PLSCR3, MRGBP, STARD3, ECSIT, ZMYND19, FAM89B, RANBP3, DYNLRB1, IMPDH1, TMEM115, NUDT18, TMEM129, ATP5F1D,
TAB1, NICOL1, TBKBP1, TMEM250, NELFB, ISOC2, ADRM1, MBD3, PTMS, PCBP4, SCAND1, SCAMP4, MAZ, ZNF524, PFN1, GTPBP6, SLC52A2, PLCD3, PPP4C, RAB11FIP5, CHCHD10, GNA11, CRTC2, RPS6KA4, MRPL4,
SAMD1, EMD, DEXI, OTUD5, MRPL38, DRAP1, ZNF219, SF3B4, NCLN, MCAT, G6PD, INTS15, RALY, MBOAT7, C1orf122, CANT1, PGLS, TSEN34, TRIP6, GPX1, PPP6R1, TWF2, LRFN4, RTL8C, PRKCSH,
MED25, MAPKAPK2, REXO1, TGFB1, INO80B-WBP1, C19orf47, WDTC1, SIX5, PTPA, CDC42EP5, CYB5R3, NOC4L, MAP7D1, HOXC5, CLPTM1L, POLDIP2, PIN1, DGKZ, MON1A, ATAD3A, MRPS34, DDRGK1, SENP3, WBP2, RNF25,
ZNF837, TSSK6, STX10, IZUMO4, METTL26, PRCC, PUSL1, ZYX, IRF2BP1, PELI3, MEPCE, SLC39A13, MUL1, ADISSP, CD151, NDUFAF8, PEA15, ERI3, STRN4, ATG4D, DAPK3, CHPF, PIP5K1C, BAK1, TBC1D13,
NAPA, ABHD16B, FZR1, NUBP2, CHMP4B, RNF187, LMAN2, RAB5IF, USP21, HM13, PDAP1, MRPL41, CCDC86, TSSC4, ATXN7L3, ARSA, TMEM259, CHLSN, VEGFB, FAU, SH3GL1, BCL2L1, LY6E, RPLP1, UBE2I

Transcription factor: MYPOP (Myb related transcription factor, partner of profilin)
